Organism: Homo sapiens
Source: Enrichr library Rummagene signatures
Set type: gene sets mined from supplementary tables of open-access papers
Resource: https://rummagene.com/

Labelled up (19):
AEBP1, ARRDC2, CDKN1A, CFB, GAA, IGFBP4, IGFBP5, ITGB3, KLHL24, MAPK8IP3, MFGE8, NQO1, SLC7A11, SRPX2, SRXN1, TKT, TXNIP, VSIR, ZC3H6

Gene list: PMC10359400-41598 2023 38762 MOESM1 ESM.xlsx-upregulated HCAEC-List Of Top 20 Genes Up-Regulated By high-NMN In Poly I C -Induced HCAEC
Study: PMC10359400
